Organism: Mus musculus
Source: miEAA, miRWalk GO mature

microRNAs (6):
mmu-miR-124-3p mmu-miR-297a-5p mmu-miR-425-5p mmu-miR-181a-5p mmu-miR-15a-5p mmu-miR-541-5p

microRNA set: GO0031589 cell substrate adhesion
